# DL-DOPA

Organism: Homo sapiens
Source: DSigDB
Evidence: PubChem bioassay activity

Targets (8):
- RUNX1 (RUNX family transcription factor 1): Potency 0.8913 uM; Potency 1.122 uM
- MAPT (microtubule associated protein tau): Potency 11.2202 uM; Potency 25.1189 uM
- GAPDH (glyceraldehyde-3-phosphate dehydrogenase)
- TDP1 (tyrosyl-DNA phosphodiesterase 1): Potency 2.9093 uM; Potency 3.6626 uM
- POLK (DNA polymerase kappa): Potency 0.1585 uM
- ALOX15 (arachidonate 15-lipoxygenase): Potency 3.9811 uM
- CBFB (core-binding factor subunit beta): Potency 0.8913 uM; Potency 1.122 uM
- BLM (BLM RecQ like helicase): Potency 8.9125 uM
